single-stranded telomeric DNA binding
Arabidopsis thaliana, Gene Ontology annotations

Binding to single-stranded telomere-associated DNA.

Identifier: GO:0043047
Synonyms: telomeric ssDNA binding
Parent terms: is a telomeric repeat DNA binding; is a sequence-specific single stranded DNA binding
Child terms with annotated genes: G-rich strand telomeric DNA binding (2)
Aspect: molecular function
Evidence codes: IBA biological aspect of ancestor; IDA direct assay; IEA electronic annotation; TAS traceable author statement

Genes annotated directly (5):
- TRB3 (telomere repeat binding factor 3): enables, IDA PMID:15060584
- AT2G04395 (Nucleic acid-binding, OB-fold-like protein): enables, IEA
- AtPOT1a (Nucleic acid-binding, OB-fold-like protein): enables, TAS PMID:16107718; IEA
- AtPOT1b (Nucleic acid-binding, OB-fold-like protein): enables, TAS PMID:16107718; IEA
- TRB2 (Homeodomain-like/winged-helix DNA-binding family protein): enables, IDA PMID:15060584

Genes annotated directly: enables, IBA (8):
- AT1G52950 (Nucleic acid-binding, OB-fold-like protein)
- AT2G05642 (Nucleic acid-binding, OB-fold-like protein)
- AT4G19130 (Replication factor-A protein 1-like protein)
- RAD50 (DNA repair-recombination protein (RAD50))
- RPA1A (replication protein A 1A)
- RPA70B (RPA70-kDa subunit B)
- RPA70C (Replication factor-A protein 1-like protein)
- RPA70D (Replication factor-A protein 1-like protein)
